Gene list: ventricular cardiac muscle cell action potential
Species: Homo sapiens
Database: Harmonizome dataset GO Biological Process Annotations 2015
Description: An action potential that occurs in a ventricular cardiac muscle cell. (Gene Ontology, GO_0086005)
Link: http://amigo.geneontology.org/amigo/term/GO:0086005
Set type: biological process

Genes (15):
ANK2, CAV3, GJA5, GPD1L, KCNE1, KCNE2, KCNE5, KCNH2, KCNQ1, NEDD4L, PKP2, RYR2, SCN3B, SCN5A, SNTA1
